Organism: Homo sapiens
Source: Harmonizome dataset DisGeNET Gene-Disease Associations
Set type: disease
Association: gene-disease associations curated from genetic association studies
Measurement: genetic association by data aggregation from genome-wide association and other genetic association studies

Genes (26):
- ABCB1 (ATP binding cassette subfamily B member 1)
- ADRB3 (adrenoceptor beta 3)
- BCL2 (BCL2 apoptosis regulator)
- CAPSL (calcyphosine like)
- CEL (carboxyl ester lipase)
- FOS (Fos proto-oncogene, AP-1 transcription factor subunit)
- HMGA2 (high mobility group AT-hook 2)
- HNF1B (HNF1 homeobox B)
- KRAS (KRas proto-oncogene, GTPase)
- LIPE (lipase E, hormone sensitive type)
- MAPK3 (mitogen-activated protein kinase 3)
- MEN1 (menin 1)
- MFN2 (mitofusin 2)
- MTOR (mechanistic target of rapamycin kinase)
- PIK3CA (phosphatidylinositol-4,5-bisphosphate 3-kinase catalytic subunit alpha)
- PIK3CB (phosphatidylinositol-4,5-bisphosphate 3-kinase catalytic subunit beta)
- PIK3CD (phosphatidylinositol-4,5-bisphosphate 3-kinase catalytic subunit delta)
- PIK3CG (phosphatidylinositol-4,5-bisphosphate 3-kinase catalytic subunit gamma)
- PNPLA6 (patatin like domain 6, lysophospholipase)
- PTEN (phosphatase and tensin homolog)
- RPS27A (ribosomal protein S27a)
- TBC1D9 (TBC1 domain family member 9)
- TBL1XR1 (TBL1X/Y related 1)
- TSPO (translocator protein)
- UBC (ubiquitin C)
- UCP1 (uncoupling protein 1)

Gene list: Lipomatosis, Multiple Symmetrical
Link: https://www.disgenet.org/browser/0/1/0/C0023804
